Organism: Homo sapiens
Source: Harmonizome dataset TISSUES Text-mining Tissue Protein Expression Evidence Scores
Set type: tissue
Association: protein-tissue associations from automated text-mining of biomedical literature
Measurement: association by text-mining

Genes (1081):
CASP8, LCK, CASP3, ANXA5, FASLG, IL2, FADD, CD4, DCK, TNFSF10, FPGS, DHFR, CASP9, TYMS, NFAT5, JUN, PLCG1, PARP1, CD247, BCL2L1, TP53, BAX, TAT, TNF, FYN,
SRC, LCP2, GRB2, NFKBIA, DGUOK, CD69, ERVW-1, AKT1, PTPN11, GART, CASP2, XIAP, CD7, CDA, CASP6, VAV1, IL2RA, PNP, IFNA1, CASP10, PTPA, TFRC, REL, BCL2, ABCB1,
PTPRD, DNTT, PTPN12, CARD17P, AIFM1, ADA, CCR5, MAPK8, LAT, ICAM1, TOP1, HSP90AB1, TRAC, VCAM1, CD5, SPN, PSMB5, ITGA4, UHRF1, CTPS2, SATB1, CD2, CD58, TNFRSF10B, CCND3,
DIABLO, FN1, SYK, CASP7, CDK2, CXCL12, CD3G, ACOT1, PPIA, CD81, IGHV3-30, CBL, ASRGL1, CCNB1, INPP5D, ITK, TXN, APAF1, CD1A, TF, GZMB, PRF1, C1GALT1C1, RELA, FOS,
CD28, PAK2, MTAP, PTPN3, CREB1, HLA-A, SLC29A1, BCL11B, IMPDH1, FASTK, PRKDC, DCTD, ASNS, H2AX, ATIC, ATM, CFLAR, ATL2, TAL1, TMEM123, CALM3, CALM2, NPM1, CALM1, DNMT1,
NT5E, CCNT1, BID, TNFRSF1A, STAT1, HSP90AA1, UGCG, CSF2, NUCLEOLIN, HLCS, EIF3M, RIPK1, GSTA3, GSTA4, GSTA2, CD59, CDKN1A, GSTA1, ZNF43, LMNB1, ITGAL, CYTH1, ETS1, CAT, CD80,
ABCC3, GGH, CD53, ITGA5, TPMT, TMEM132D, MYB, SLC35G1, CD34, CCR9, ZFAT, IL1B, RASGRP1, BPIFC, AKAP8, HRAS, CDK4, STIM1, FKBP1A, LGALS1, CD47, MCRIP2, CXCR4, C6orf120, NR3C1,
ICAM3, CD44, CDKN2B, PTEN, SF3A3, TNFSF13B, JUND, ARHGAP44, CDC25C, SMPD1, HSPA4, BCL2L11, CDK1, SRSF7, CCL25, DNMT3B, SIT1, LTA, B2M, FBXO6, HLA-B, CDKN2A, CTPS1, IMPDH2, DPP4,
TRIM39, FOLR1, GNG8, CAST, EGR1, CRK, BIRC3, BIRC2, ECHDC3, PLEK, IL4, SELL, PRDX5, DTYMK, BIRC5, CNOT9, VPS50, GADD45GIP1, TOM1, IKBKB, DNAH8, SMPD2, CXCR1, SKAP1, FOLR2,
COLGALT1, MYC, SOD2, HDAC9, PRR5L, IFNGR2, HTRA2, DRG2, TMEM11, TAPT1, NFATC2, MDM2, H4C3, H4C2, H4C1, H4C6, H4C5, H4C4, H4C12, H4C11, H4C9, H4C8, H4C15, H4C14, POLR2J,
H4C13, H4C16, WDR82, CDK9, CRKL, CDK6, KHDRBS1, GAPDH, ETS2, GRAP2, B3GAT1, STYK1, OR10A4, CD40, CD19, METTL9, CHL1, BTK, SLC5A6, IER2, MSRB2, EZR, TMPO, CD40LG, TK1,
SERPINH1, SGMS1, EIF4E, ZNF708, STAT3, GNLY, H3-7, H3-3B, H3-3A, EIF4G1, ACTG1, ANXA1, CD86, OAT, ORAI1, HSPA8, RAC3, ADK, RAC1, EEF1A1, JAK3, TSPO, MAPK14, GLB1, ABCA2,
HEXIM2, CHERP, BRD4, ABCC1, LGALS9, PPP3CA, GLIS2, DNTTIP1, PAFAH2, AVEN, ZNF18, EXOC4, STRN3, RPS6KB1, TYMP, TOP3A, CD38, APBB1IP, HRG, DECR1, MAPK3, GLRX, CD55, TRIM5, TLX1,
PPP1R10P1, CXCL8, POU2F1, KNTC1, CCKBR, RCSD1, ALB, SLC29A2, CD226, PPP1CA, ITPR1, IFNB1, STAT5A, ITGB2, LYNX1, NUP88, PPP6C, FBXO10, IL1A, DHODH, SPHK2, MSN, PPP2CA, PPP5C, PPP3CC,
KCNN2, CABS1, EIF4G3, PTK7, PPP2CB, DPP8, DAXX, ACTB, BCAR1, USP16, TNFSF8, MTOR, ZNF33A, PRIM1, AMBP, GAB2, CR2, WAS, PPEF1, NFKBIB, ASB1, TGFB1, CD22, ARHGDIA, PPP1CB,
IL16, PWP1, LGALS4, PRKD2, CADM1, CD63, CD276, NUDT1, CD6, FUT7, PPP3CB, NOTCH1, MZF1, KLRK1, HDAC1, HPRT1, ADAM28, MX2, ADAM15, CHEK1, LAT2, PTS, GATA3, VTCN1, CTSS,
U2AF2, C1GALT1, EDC4, PPP3R1, ESRRA, PPP1CC, CAPN2, MSRA, NBPF10, RO60, NKX2-5, CD82, NUMA1, TLX3, POLR2F, RAC2, CDKN1B, CNTN2, DHX32, CALR, RDX, SELE, FAF1, GHITM, NCAM1,
PRKCA, PALM2AKAP2, PTPN6, H2AC14, H2AC7, ARV1, TERT, H2AC12, PMAIP1, H2AJ, AATF, LY6H, MACROH2A2, SRGN, H2AC17, H2AB1, H2AZ2, H2AB2, TUBA1A, GRAP, H2AC11, RB1, PCNA, ATP2A3, ZNF16,
H2AC8, H2AC4, TXK, ITPR3, RHBDD1, GADD45A, ABCG2, CSN1S1, SH2B3, CREBBP, BIRC7, GIMAP5, MCM6, ST6GALNAC4, PPP4C, GBGT1, ADCY2, PLD3, RAG2, LUC7L3, CCL3, PPIB, DOCK2, RANBP1, CDC25A,
HBZ, TNFRSF10A, MAPK15, CXCR2, LPO, MACROH2A1, MAT2A, JAK2, BTNL9, USP11, RBM25, SRSF5, SIGLEC9, ADAM17, FUT4, PRAP1, SIGLEC14, GNG12, LYN, DMWD, PSMG1, SNRNP27, PDE6D, MAP4K2, MTMR1,
TOP2B, DIDO1, CEACAM1, ARHGAP8, CD1B, POLD1, SLCO3A1, ALG3, LTF, GLYCAM1, MOAP1, ELAVL1, PPAT, DOCK5, CHML, SNED1, CAMK4, ITGA2, PHB2, KLF2, IL10, IGF1R, MMP2, BTN3A2, CDC50A,
IL6, SLURP1, CD3D, SIRT2, TNFRSF13B, MIA2, CTRL, DNMT3A, FYB1, H3-5, MBP, MAT2B, MAP4K1, PSEN1, C1R, CCL15, CANX, CD99, MKRN3, LDB3, ZNF195, GZMH, ZNF347, MAP2K4, NFATC1,
FLNB, CSK, JAK1, RUNX1, EVPL, DGKZ, YY1, GDI2, CYFIP2, KLRB1, CDC42, MOGS, MPO, PDPK1, PPP2R5C, RORA, MINK1, TSG101, MAP4K5, SELPLG, GIN1, ULBP3, MAPK11, THAP1, ADAM7,
CD33, ADAR, PTPRC, DCXR, MMP9, MIR187, GSTP1, NFKBIL1, CXCL6, VAMP7, DNASE1L3, CD46, ZSCAN1, TRAF4, CXCR3, MAPK1, PDE4A, ANXA6, ILF3, PKN1, CD37, STMN1, HNRNPA2B1, EIF4EBP1, HNRNPA1,
MTX3, SLC17A9, ZHX2, SP1, DPP9, B4GALT6, CCR1, IL6R, TMSB4X, TMEM53, MAPK9, BECN1, ATR, ITGAM, GLS, NUP214, CCND1, BNIP1, NT5C2, RRM1, CFH, TRAF3, MGAM, CCR2, FTL,
IRF2, TSKU, TRAF1, DFFB, EGR3, NFU1, MVP, TRADD, CNR1, MPZL1, LOX, AHRR, POLDIP3, RAB2A, HAX1, ABCC5, CTLA4, AKAP11, F2, ENDOG, EXOC6, APRT, DAP3, MED10, HLA-E,
TYK2, CYP51A1, CCL3L1, CCL13, PTK2, SKP2, OPRPN, FKBP2, HEBP2, SLC28A2, MARK3, FAU, IL4R, PDCD11, CIITA, PEF1, ABCC4, MAPT, NT5C1A, SRP72, CCND2, TXNRD3, PAK1, PEG10, C1QBP,
YWHAE, MAP3K20, CAMKV, TXNIP, RNLS, DOK1, DNAJA1, EIF3I, CILK1, BCL2L10, PSMB8, CTU2, ADORA3, CLEC16A, MTHFD1, CCAR1, VRK1, MAML1, SLC19A1, CCR4, XRCC6, SLC28A1, GRIN3B, SLC14A2, MMUT,
KAT5, CCT2, B3GALNT1, MAPRE1, UPP1, AOX1, P4HB, UCHL3, PLAGL1, DDN, PDS5B, MED28, GRM8, APOBEC3G, AKT1S1, ITGAE, YRDC, TARS1, ISG20, ABL1, MCOLN1, APBA1, NFYB, CACNA2D3, CSF3R,
PTGDR, URI1, NAA20, HRK, PTGFR, DNAJB1, IGF2, GRIK4, STAT2, NME1, GNB1, LGALS3, PROCR, STAT6, KMT2A, HMGA1, PTPRCAP, PPIF, PTPN22, MGAT4C, MTRR, EIF2AK4, AHCY, HINT1, CD8B,
CISH, FDX1, RANGAP1, ESYT1, GSDME, SET, TNFRSF25, RASA1, CCL7, CHAT, ABCA3, CIP2A, TARS2, ABCB4, ABCB7, CDK10, VIL1, GNE, SOS1, HIF1AN, KPNA2, BOC, NFIL3, GRHL1, PRKACB,
PLA2G4A, TKT, TPI1, RAB11B, SCN3A, S100A4, ALDH4A1, GUK1, RAN, GLIPR1, PDE8A, HLA-G, HIVEP1, ADAM10, CD151, TBX1, MTX1, AVP, PGLS, GRIA4, RBMXL1, SUMO1, MACROD1, BCL2L2, CERS5,
PFKFB1, F8A1, F8A2, DDX6, EEF2, SOCS3, MPIG6B, IRAG2, FUT1, COIL, HSPA6, GNA15, XRCC4, ANP32A, KIR3DL3, MAN2C1, RAD21, GNA11, MARS1, CD1C, CMPK1, DLK1, GNS, MGAT4B, TRIM45,
FCHSD2, PARG, SCN8A, ST3GAL2, CLNS1A, DGCR8, RBMX, TAGLN2, BUB1, EIF2AK2, RGS16, UEVLD, H1-3, EHD1, AK3, PFKFB2, MGAT4A, CEACAM3, SLCO1A2, SFMBT1, MX1, CDC37, POLB, NCCRP1, DEDD,
ZFYVE9, LTB4R, EP300, HOXB6, USH2A, BCR, IDI1, TNFSF9, AGK, ETV4, CBFA2T3, TEP1, PDE7A, PDCD5, FUT3, GNGT1, PIAS2, MADD, FBLIM1, KIR3DL2, UBE2N, EEF1A2, GRM1, CDKN2C, PDE4C,
ADAM8, DLL1, RRM2B, CUL5, SRSF1, BCL2A1, MNX1, CUL1, CCL5, PTGES3, CRAT, HIVEP2, CHPF, KCP, TNNT3, MICA, HADHB, POU4F3, NCOA3, CENPC, IL11, UCK1, UCKL1, A4GALT, TDG,
TXNRD1, CHRM2, BATF, HSD3B2, EGLN2, WRNIP1, SLC30A5, ARHGDIB, CD177, ITPA, HCFC1, NMT1, FANCB, ACAA1, RHD, TMC6, SEPTIN9, SLC45A2, TOMM40, IFI35, UCK2, BTD, MMP11, ART4, NAV3,
ZAP70, RPL35A, H1-5, PPP1R14A, LEF1, ATF1, DDX39A, PACSIN3, GRIA1, CDK18, PDE1B, PXN, MAPKAPK3, GLRX3, APLNR, LEMD1, CCT6A, SEPSECS, F3, MCL1, TRAF2, PLEKHB1, STAC, SHB, MAPK7,
IKBKG, SKP1, NFYA, IL2RG, GCA, ADSS2, RAB3A, PI4KB, AASDHPPT, FBXO11, PGK1, MBD5, APOH, IL21R, TNFAIP2, EGLN3, PDE3B, FOLH1, TRPV5, YWHAZ, BNIP3, NFKB2, GYPA, RCAN1, TSPAN7,
FES, TNFRSF14, HOMER3, C19orf48P, ABCB6, DICER1, KLRC3, SLC22A16, MCM5, RAP1GDS1, LGSN, C1QTNF5, CCNA2, RAP1B, LY6E, TRPV6, ASXL1, SLC27A1, TSPAN1, FECH, PTGS2, EIF4B, CCL4L2, MTO1, GLUL,
SWAP70, CMIP, IRF1, H2BC26, H2BC18, SLC30A4, PDCD6IP, PADI4, H2BC9, SCO2, H2BC5, AKR1C3, CCL4L1, EEF1A1P6, BTF3, BATF2, GRIN2B, RBM8A, RALBP1, WWOX, JUNB, IL6ST, H2BC1, ULBP1, TNPO3,
FCN1, CHST1, CPLX2, CEBPE, NAAA, MAN2B1, BCAS3, FGR, ESPL1, PTPN1, MKI67, OGG1, SLC9A2, FAXDC2, SLC9A9, TSPAN8, PRKD1, CENPB, SP100, OGA, RACK1, ERV3-1, THY1, RRM2, HSF1,
TIMM8A, PRKCB, CDIPT, DAPP1, LY75, MIR181C, TFDP1, API5, CXCL5, SLC22A1, H2BC7, H2BC4, TGFA, TNS1, GLMN, CHRNA10, CARS1, MAP2, LYL1, APCS, ACRV1, TPR, INSL6, TRIM24, EPHA3,
ATG12, TAF15, APH1A, SMPD3, DDX1, SORBS1

Gene set: t-lymphoblastic leukemia cell line
